amino acid biosynthetic process
Rattus norvegicus, Gene Ontology annotations

The chemical reactions and pathways resulting in the formation of amino acids, organic acids containing one or more amino substituents.

Identifier: GO:0008652
Synonyms: amino acid anabolism; amino acid biosynthesis; amino acid formation; amino acid synthesis; cellular amino acid biosynthetic process
Parent terms: is a amino acid metabolic process; is a biosynthetic process
Child terms with annotated genes: alanine biosynthetic process (1); L-ornithine biosynthetic process (1); aspartate family amino acid biosynthetic process (12); serine family amino acid biosynthetic process (12); pyruvate family amino acid biosynthetic process (2); glutamate family amino acid biosynthetic process (15); GABA biosynthetic process (3); L-selenocysteine biosynthetic process (2); L-citrulline biosynthetic process (3); beta-alanine biosynthetic process (3); carnosine biosynthetic process (1); amino acid salvage (4); D-serine biosynthetic process (2); erythrose 4-phosphate/phosphoenolpyruvate family amino acid biosynthetic process (3)
Aspect: biological process
Evidence codes: IEA electronic annotation

Genes annotated directly (2):
- Got1 (glutamic-oxaloacetic transaminase 1): involved in, IEA
- Got2 (glutamic-oxaloacetic transaminase 2): involved in, IEA

Further genes annotated to more specific terms (52):
- Agxt (alanine--glyoxylate aminotransferase)
- Agxt2 (alanine-glyoxylate aminotransferase 2)
- Aldh18a1 (aldehyde dehydrogenase 18 family, member A1)
- Asl (argininosuccinate lyase)
- Asns (asparagine synthetase (glutamine-hydrolyzing))
- Aspa (aspartoacylase)
- Ass1 (argininosuccinate synthase 1)
- Bcat2 (branched chain amino acid transaminase 2)
- Bhmt (betaine-homocysteine S-methyltransferase)
- Bhmt2 (betaine-homocysteine S-methyltransferase 2)
- Cad (carbamoyl-phosphate synthetase 2, aspartate transcarbamylase, and dihydroorotase)
- Carns1 (carnosine synthase 1)
- Cbs (cystathionine beta synthase)
- Cth (cystathionine gamma-lyase)
- Dao (D-amino-acid oxidase)
- Dpyd (dihydropyrimidine dehydrogenase)
- Dpys (dihydropyrimidinase)
- Folh1 (folate hydrolase 1)
- Gabrb3 (gamma-aminobutyric acid type A receptor subunit beta 3)
- Gad1 (glutamate decarboxylase 1)
- Gad2 (glutamate decarboxylase 2)
- Ggt1 (gamma-glutamyltransferase 1)
- Gls (glutaminase)
- Glud1 (glutamate dehydrogenase 1)
- Glul (glutamate-ammonia ligase)
- Gpt2 (glutamic--pyruvic transaminase 2)
- Hao1 (hydroxyacid oxidase 1)
- Mthfd1 (methylenetetrahydrofolate dehydrogenase, cyclohydrolase and formyltetrahydrofolate synthetase 1)
- Mthfd1-ps1 (methylenetetrahydrofolate dehydrogenase, cyclohydrolase and formyltetrahydrofolate synthetase 1, pseudogene 1)
- Mthfr (methylenetetrahydrofolate reductase)
- Mtr (5-methyltetrahydrofolate-homocysteine methyltransferase)
- Mtrr (5-methyltetrahydrofolate-homocysteine methyltransferase reductase)
- Nags (N-acetylglutamate synthase)
- Nit2 (nitrilase family, member 2)
- Oat (ornithine aminotransferase)
- Otc (ornithine transcarbamylase)
- Pah (phenylalanine hydroxylase)
- Pcbd1 (pterin-4 alpha-carbinolamine dehydratase 1)
- Pcbd2 (pterin-4 alpha-carbinolamine dehydratase 2)
- Phgdh (phosphoglycerate dehydrogenase)
- Psat1 (phosphoserine aminotransferase 1)
- Psph (phosphoserine phosphatase)
- Pycr1 (pyrroline-5-carboxylate reductase 1)
- Pycr2 (pyrroline-5-carboxylate reductase 2)
- Pycr3 (pyrroline-5-carboxylate reductase 3)
- Sardh (sarcosine dehydrogenase)
- Sephs1 (selenophosphate synthetase 1)
- Sephs2 (selenophosphate synthetase 2)
- Shmt1 (serine hydroxymethyltransferase 1)
- Shmt2 (serine hydroxymethyltransferase 2)
- Srr (serine racemase)
- Upb1 (beta-ureidopropionase 1)
